hypersensitivity
Homo sapiens, Harmonizome dataset GeneRIF Biological Term Annotations

An inflammatory response to an exogenous environmental antigen or an endogenous antigen initiated by the adaptive immune system. (Gene Ontology, GO_0002524)

Set type: biological term
Association: gene-biological term associations from literature-supported statements describing functions of genes
Measurement: association by literature curation

Genes (128):
- ABCG2 (ATP binding cassette subfamily G member 2 (JR blood group))
- ACE (angiotensin I converting enzyme)
- ADH1B (alcohol dehydrogenase 1B (class I), beta polypeptide)
- ADRA1A (adrenoceptor alpha 1A)
- ADRA1B (adrenoceptor alpha 1B)
- ADRA1D (adrenoceptor alpha 1D)
- AGER (advanced glycosylation end-product specific receptor)
- AGTR2 (angiotensin II receptor type 2)
- AHR (aryl hydrocarbon receptor)
- ALDH1B1 (aldehyde dehydrogenase 1 family member B1)
- APP (amyloid beta precursor protein)
- AR (androgen receptor)
- AREG (amphiregulin)
- ARHGEF5 (Rho guanine nucleotide exchange factor 5)
- ATF7 (activating transcription factor 7)
- BRCA1 (BRCA1 DNA repair associated)
- BRCA2 (BRCA2 DNA repair associated)
- C6 (complement C6)
- CALCA (calcitonin related polypeptide alpha)
- CASP1 (caspase 1)
- CBL (Cbl proto-oncogene)
- CCL17 (C-C motif chemokine ligand 17)
- CCL2 (C-C motif chemokine ligand 2)
- CCR3 (C-C motif chemokine receptor 3)
- CD14 (CD14 molecule)
- CD47 (CD47 molecule)
- CD8A (CD8 subunit alpha)
- CD8B (CD8 subunit beta)
- COL26A1 (collagen type XXVI alpha 1 chain)
- COMT (catechol-O-methyltransferase)
- COTL1 (coactosin like F-actin binding protein 1)
- CRHR1 (corticotropin releasing hormone receptor 1)
- CSF2 (colony stimulating factor 2)
- CTSK (cathepsin K)
- CYP1B1 (cytochrome P450 family 1 subfamily B member 1)
- CYP2C9 (cytochrome P450 family 2 subfamily C member 9)
- CYSLTR1 (cysteinyl leukotriene receptor 1)
- CYSLTR2 (cysteinyl leukotriene receptor 2)
- EGR2 (early growth response 2)
- EIF2AK2 (eukaryotic translation initiation factor 2 alpha kinase 2)
- ESR1 (estrogen receptor 1)
- F2RL1 (F2R like trypsin receptor 1)
- FGF2 (fibroblast growth factor 2)
- FGFR1 (fibroblast growth factor receptor 1)
- FPR2 (formyl peptide receptor 2)
- FZD3 (frizzled class receptor 3)
- GATA3 (GATA binding protein 3)
- GCG (glucagon)
- GCLC (glutamate-cysteine ligase catalytic subunit)
- GRIN1 (glutamate ionotropic receptor NMDA type subunit 1)
- GSK3B (glycogen synthase kinase 3 beta)
- HCP5 (HLA complex P5)
- HDAC6 (histone deacetylase 6)
- HLA-A (major histocompatibility complex, class I, A)
- HLA-B (major histocompatibility complex, class I, B)
- HLA-DQA1 (major histocompatibility complex, class II, DQ alpha 1)
- HLA-DQB1 (major histocompatibility complex, class II, DQ beta 1)
- HLA-DRB1 (major histocompatibility complex, class II, DR beta 1)
- HOMER1 (homer scaffold protein 1)
- HSPA1A (heat shock protein family A (Hsp70) member 1A)
- HTR2B (5-hydroxytryptamine receptor 2B)
- IFNAR2 (interferon alpha and beta receptor subunit 2)
- IFNG (interferon gamma)
- IGF1R (insulin like growth factor 1 receptor)
- IL12A (interleukin 12A)
- IL17A (interleukin 17A)
- IL18 (interleukin 18)
- IL18BP (interleukin 18 binding protein)
- IL31 (interleukin 31)
- ITGAM (integrin subunit alpha M)
- ITGAX (integrin subunit alpha X)
- JAK2 (Janus kinase 2)
- LDHA (lactate dehydrogenase A)
- LIPE (lipase E, hormone sensitive type)
- MC2R (melanocortin 2 receptor)
- MICA (MHC class I polypeptide-related sequence A)
- MPL (MPL proto-oncogene, thrombopoietin receptor)
- MYD88 (MYD88 innate immune signal transduction adaptor)
- NEWENTRY
- NLRP12 (NLR family pyrin domain containing 12)
- NLRP3 (NLR family pyrin domain containing 3)
- NOD1 (nucleotide binding oligomerization domain containing 1)
- NOD2 (nucleotide binding oligomerization domain containing 2)
- NPM1 (nucleophosmin 1)
- NR3C1 (nuclear receptor subfamily 3 group C member 1)
- NTRK2 (neurotrophic receptor tyrosine kinase 2)
- OBSCN (obscurin, cytoskeletal calmodulin and titin-interacting RhoGEF)
- P2RX7 (purinergic receptor P2X 7)
- P2RY12 (purinergic receptor P2Y12)
- PDCD1 (programmed cell death 1)
- PIK3CD (phosphatidylinositol-4,5-bisphosphate 3-kinase catalytic subunit delta)
- PMAIP1 (phorbol-12-myristate-13-acetate-induced protein 1)
- POLN (DNA polymerase nu)
- PTPN11 (protein tyrosine phosphatase non-receptor type 11)
- RAD9A (RAD9 checkpoint clamp component A)
- RBBP8 (RB binding protein 8, endonuclease)
- RGS7BP (regulator of G protein signaling 7 binding protein)
- S1PR1 (sphingosine-1-phosphate receptor 1)
- SCN11A (sodium voltage-gated channel alpha subunit 11)
- SCN9A (sodium voltage-gated channel alpha subunit 9)
- SLC6A3 (solute carrier family 6 member 3)
- SLC6A4 (solute carrier family 6 member 4)
- SOCS2 (suppressor of cytokine signaling 2)
- SOCS3 (suppressor of cytokine signaling 3)
- SOD1 (superoxide dismutase 1)
- STAT3 (signal transducer and activator of transcription 3)
- STAT5A (signal transducer and activator of transcription 5A)
- TAF12 (TATA-box binding protein associated factor 12)
- TAP1 (transporter 1, ATP binding cassette subfamily B member)
- TBXAS1 (thromboxane A synthase 1)
- TEK (TEK receptor tyrosine kinase)
- TGFBRAP1 (transforming growth factor beta receptor associated protein 1)
- THBS4 (thrombospondin 4)
- TLR9 (toll like receptor 9)
- TNF (tumor necrosis factor)
- TNFSF13B (TNF superfamily member 13b)
- TP53 (tumor protein p53)
- TPH1 (tryptophan hydroxylase 1)
- TPSAB1 (tryptase alpha/beta 1)
- TPT1 (tumor protein, translationally-controlled 1)
- TRPA1 (transient receptor potential cation channel subfamily A member 1)
- TRPM8 (transient receptor potential cation channel subfamily M member 8)
- TRPV1 (transient receptor potential cation channel subfamily V member 1)
- TYK2 (tyrosine kinase 2)
- UBE2B (ubiquitin conjugating enzyme E2 B)
- USP18 (ubiquitin specific peptidase 18)
- WRN (WRN RecQ like helicase)
- XPNPEP2 (X-prolyl aminopeptidase 2)
